chondroitin-glucuronate 5-epimerase activity
Gallus gallus, Gene Ontology annotations

Catalysis of the reaction: chondroitin D-glucuronate = dermatan L-iduronate.

Identifier: GO:0047757
Parent terms: is a racemase and epimerase activity, acting on carbohydrates and derivatives
Aspect: molecular function
Evidence codes: IBA biological aspect of ancestor; IEA electronic annotation

Genes annotated directly (2):
- DSEL (dermatan sulfate epimerase like): enables, IBA; IEA
- DSE (dermatan sulfate epimerase): enables, IBA; IEA
